# adiponectin binding

Organism: Gallus gallus
Source: Gene Ontology annotations
Aspect: molecular function
Evidence codes: IEA electronic annotation

Binding to adiponectin, a protein hormone produced by adipose tissue that modulates a number of metabolic processes, including glucose regulation and fatty acid catabolism.

Genes annotated directly (1):
- ADIPOR1 (adiponectin receptor 1): enables, IEA

Identifier: GO:0055100
Parent terms: is a protein binding; is a hormone binding
